Organism: Drosophila melanogaster
Source: Gene Ontology annotations
Aspect: molecular function
Evidence codes: IBA biological aspect of ancestor; IEA electronic annotation; IPI physical interaction

Genes annotated directly (2):
- CG15701 (uncharacterized protein): enables, IEA; IBA
- sw (short wing): enables, IPI with ctp PMID:11914076; IPI with Dlc90F PMID:11914076; IPI with ctp PMID:15051340; IPI with Dlc90F PMID:15051340; 6 more

Genes annotated directly: enables, IBA (15):
CG10859, CG13074, CG13930, CG1571, CG9313, Dic61B, Dnai2, mmm, Sdic1, Sdic2, Sdic3, Sdic4, SdicA, SdicB, SdicC

GO term: dynein light chain binding
Binding to a light chain of the dynein complex.
Identifier: GO:0045503
Parent terms: is a protein binding
